Set: negative regulation of protein export from nucleus (GO:0046826)
Species: Drosophila melanogaster
Database: FlyEnrichr library GO Biological Process GeneRIF Predicted zscore
Set type: genes predicted for the term from their co-expression with genes already linked to it

Genes (103):
Ptp61F Cep135 mTTF Ref1 tgo MED24 Uba2 pea shg mav dan Hel25E Cdc6 Caf1-55 Inx2 Septin5 ed egg slx1 Inx3 smo Hpf1 Su(var)3-9 Panx JMJD6
SuUR polo asl Kap-alpha3 O-fut1 Lac MRG15 gammaTub23C Spc25 tld put lwr Dlish Doc1 CSN1b pnut Su(H) spo HDAC1 Hus1-like Nrt sub SkpA Bub3 Drice
pch2 Snr1 mts Utx atms Smn kuk Tctp glo ea Doc3 Spt6 aph-1 mod(mdg4) danr aurB dUTPase Kdm4A M1BP neur mago pbl Aps Cdk1 eIF4B
Delta hpo Ada3 HP1c Nek2 csul B52 ebi Gen borr wls Stim Rcc1 Cp190 r2d2 mtTFB2 CycC Cbp80 pont fzy wg Sce Grip75 Dcp-1 exd
Ctps CtBP Doc2
